ZNF384 (zinc finger protein 384)
Homo sapiens, ChEA3 tissue library, pancreas

Content: genes co-expressed with the factor in samples of this tissue

Co-expressed genes (300):
CRAMP1 DVL3 PROSER1 ATN1 HNRNPUL1 KDM2A FUS SMARCD1 POM121 CPSF7 DDX42 CNOT3 GTF3C2 ANKRD52 TAF4 SNRNP200 GSK3A CSNK1D SRCAP ZDHHC5 SETD1A SUPT6H MAML1 ZNF142 ATXN2L
ILF3 HNRNPUL2 CIZ1 ATXN7L3 CHERP PPRC1 TAF15 CRTC2 DHX38 RP11-274B21.4 CS SAP130 TTLL4 FBRS HNRNPUL2-BSCL2 RIPOR1 BAZ2A GGA3 POLR2A PTBP1 SF1 KHSRP RP11-22B23.1 TMEM94 MED12
ZNF592 SYVN1 SRRT ZNF777 WIZ SRRM2 PTPN23 POM121C ZNF512B ITPR3 TANC1 SMPD4 INPPL1 MPRIP KRT8P11 DGCR8 SOX13 BRPF3 CCAR2 UBQLN4 UBAP2L ADCY6 DNAJC11 PATL1 PHC1P1
PRKCSH EP400 DDX12P PACS1 ANKS6 PRAG1 TFE3 BAG6 MIDN DIDO1 SKI ARHGAP39 PIAS3 NHSL3 NPLOC4 LARP1 MRTFA PRRC2A TNPO2 ATP11A TMEM184B MLLT1 TRAF3 CLCF1 XPO6
DTX4 MGAT4B DLST YTHDF1 NOP2 CREBBP HIRA GBF1 TRPC4AP STK36 RP11-2C24.9 RP11-384K6.6 STRN4 DDX11 NCOA5 AJUBA DDX39B PHF12 EDC4 PPIL2 HDAC7 GANAB TBC1D13 NDOR1 RERE
ABL1 PLCG1 ZNF598 EFNB2 NCOA6 CCDC97 TRIM26 DROSHA C15orf62 SMARCC2 SETD1B FIZ1 TMEM214 MAP4 CASP2 TNFRSF1A STK35 ADIPOR2 NRP2 PIP5K1A ELF4 RP11-274B21.2 ZBTB12 MT-ND4 CSRNP2
PRR12 MED24 GTF2H4 RAVER1 ARHGEF11 MAP4K4 TET3 CLSTN3 SLC38A1 MORC2 ASXL1 RNF31 ZNF335 DENND4B MSTO2P CDC42BPB DELE1 GIT1 MINK1 MEN1 LPCAT3 CAPN2 SPPL3 VANGL1 PPAN-P2RY11
ZSWIM9 LDB1 USP21 TENT4A NXF1 PCNX3 CCDC120 PIEZO1 KMT2D PTPN9 PATZ1 SCNN1A ABHD4 SELENON ULK1 SART1 ECE1 TRAF4 SLC44A2 STX16 EIF3C CIC IL4R E2F4 ZNF212
MOGS SH3GL1 FOXJ2 TNFRSF10B ARHGEF7 TULP3 TOP3B GMEB2 NUP188 CLPTM1 QRICH1 SMG7 ARID1A RP11-274B21.13 SEPTIN8 HNRNPD RAI1 ATP2A2 TEAD4 HMGXB3 INTS15 FBRSL1 ZNF628 TBC1D10B FLII
BCL9L CLSTN1 RNF44 AKAP1 LAMA5 KIF7 PPP1R26 SCAF1 PGS1 BRD2 STK24 USP19 POLDIP3 STYK1 CAPN1 TMEM256-PLSCR3 STRADA STAU1 IFNWP19 BICRA SNAPC4 VAC14 KANSL3 PYGO2 DOT1L
TRAF7 ERF SGSH ZNF316 CNOT12 ATG9A RPRD1B MT-ATP6 FBXO41 CABLES2 MICALL1 PHC1 SMG5 HCFC1 AC138969.4 SEC16A TTC7A CTD-2021A8.2 MARK2 NUMA1 SP1 PABPC1L PLEKHA7 CANT1 ANKHD1-EIF4EBP3
AP3D1 CH17-478G19.2 NUP214 PLBD2 RPAP1 HSFX1 MOV10 SERTAD2 ESRP2 GTPBP1 GATAD2A CASKIN2 SPRED2 AKT1 TJAP1 MED15 PABPC1 AREL1 SMG6 TPD52L2 INPP5E RP11-274B21.12 KRT8P36 RHBDF1 MTA1
